Organism: Homo sapiens
Source: Harmonizome dataset HMDB Metabolites of Enzymes
Set type: metabolite
Association: protein-metabolite associations by manual literature curation
Measurement: association by literature curation

Genes (34):
APOA1 APOA4 APOA5 APOB APOC3 APOE CD36 CEL CES1 CETP CPT1A CPT1B CPT2 DGAT1 DGAT2 LIPA LIPC LIPE LIPF LIPG LPL MGLL MOGAT1 MOGAT2 MOGAT3
MTTP P4HB PLB1 PNLIP PNLIPRP1 PNLIPRP2 PNPLA3 PNPLA4 SLC27A1

Gene set: TG(22:4(7Z,10Z,13Z,16Z)/18:4(6Z,9Z,12Z,15Z)/o-18:0)
Link: http://www.hmdb.ca/metabolites/HMDB54864
